Organism: Homo sapiens
Source: Enrichr library Elsevier Pathway Collection
Set type: genes taking part in a curated pathway
Resource: http://www.transgene.ru/disease-pathways/

Genes (17):
- DVL1 (dishevelled segment polarity protein 1)
- INHBB (inhibin subunit beta B)
- NR0B1 (nuclear receptor subfamily 0 group B member 1)
- FGF9 (fibroblast growth factor 9)
- ESR1 (estrogen receptor 1)
- AMH (anti-Mullerian hormone)
- SOX9 (SRY-box transcription factor 9)
- SRY (sex determining region Y)
- GSK3B (glycogen synthase kinase 3 beta)
- FST (follistatin)
- FOXL2 (forkhead box L2)
- AXIN1 (axin 1)
- CTNNB1 (catenin beta 1)
- FRAT1 (FRAT regulator of Wnt signaling pathway 1)
- RSPO1 (R-spondin 1)
- WNT4 (Wnt family member 4)
- LRP6 (LDL receptor related protein 6)

Gene set: Female Sex Determination
